Disease: Mucosa-Associated Lymphoid Tissue Lymphoma
Species: Homo sapiens
Database: DisGeNET, curated associations
UMLS: C0242647
Class: Neoplastic Process

Associated genes (5):
- BCL10 (BCL10 immune signaling adaptor): score 0.80; CGI, CTD, ORPHANET; 2 papers
- BIRC3 (baculoviral IAP repeat containing 3): score 0.60; CGI, ORPHANET; 0 papers
- IGH (immunoglobulin heavy locus): score 0.40; ORPHANET; 1 papers
- MALT1 (MALT1 paracaspase): score 0.40; ORPHANET; 0 papers
- FOXP1 (forkhead box P1): score 0.40; ORPHANET; 1 papers
